GO term: ossification involved in bone maturation
Species: Xenopus tropicalis
Database: Gene Ontology annotations
Description: The formation of bone or of a bony substance, or the conversion of fibrous tissue or of cartilage into bone, involved in the progression of the skeleton from its formation to its mature state.
Identifier: GO:0043931
Synonyms: ossification involved in skeletal development
Parent terms: is a ossification; part of bone maturation
Child terms with annotated genes: bone mineralization involved in bone maturation (1)
Aspect: biological process
Evidence codes: IEA electronic annotation

Genes annotated directly (1):
- sema4d (semaphorin 4D): acts upstream of or within, IEA

Further genes annotated to more specific terms (1):
- phospho1 (phosphatase, orphan 1)
